GO term: negative regulation of sensory perception of pain
Species: Homo sapiens
Database: Gene Ontology annotations
Description: Any process that stops, prevents or reduces the frequency, rate or extent of sensory perception of pain.
Identifier: GO:1904057
Synonyms: down regulation of nociception; down regulation of sensory perception of pain; down-regulation of nociception; down-regulation of sensory perception of pain; downregulation of nociception; downregulation of sensory perception of pain
Parent terms: is a negative regulation of nervous system process; is a regulation of sensory perception of pain
Regulates: negatively regulates sensory perception of pain
Aspect: biological process
Evidence codes: IDA direct assay; ISS sequence or structural similarity

Genes annotated directly (3):
- CCN3 (cellular communication network factor 3): involved in, ISS
- MRGPRX1 (MAS related GPR family member X1): involved in, IDA PMID:28223516
- TAC4 (tachykinin precursor 4): involved in, IDA PMID:17655832
